Mesothelial cell, Bronchial vessel
Homo sapiens, CellMarker 2.0

Cell Ontology: CL:0000077
Papers: A molecular cell atlas of the human lung from single-cell RNA sequencing. Nature 2020 (PMID 33208946)
Tissue: Bronchial vessel
Condition: normal

Marker genes (3):
- MSLN (mesothelin): experiment (PMID 33208946)
- UPK3B (uroplakin 3B): experiment (PMID 33208946)
- WT1 (WT1 transcription factor): experiment (PMID 33208946)
